voltage-gated calcium channel activity
Schizosaccharomyces pombe, Gene Ontology annotations

Enables the transmembrane transfer of a calcium ion by a voltage-gated channel. A voltage-gated channel is a channel whose open state is dependent on the voltage across the membrane in which it is embedded.

Identifier: GO:0005245
Synonyms: depolarization-activated voltage gated calcium channel activity; depolarization-activated voltage-gated calcium channel; depolarization-activated voltage-gated calcium channel activity; voltage gated calcium channel activity; voltage-dependent calcium channel activity; voltage-gated calcium ion channel activity
Parent terms: is a calcium channel activity; is a voltage-gated monoatomic cation channel activity
Child terms with annotated genes: high voltage-gated calcium channel activity (1)
Aspect: molecular function
Evidence codes: IEA electronic annotation

Genes annotated directly (1):
- cch1 (calcium channel protein Cch1): enables, IEA
